Organism: Staphylococcus aureus USA300
Source: iModulonDB, dataset staph_precise165
Method: independent component analysis of an RNA expression compendium
Expression variance explained: 0.83%

Member genes:
- mscS (USA300HOU_RS01915): mechanosensitive ion channel protein MscS [Cell wall/membrane/envelope biogenesis]
- USA300HOU_RS15050: hypothetical protein
- USA300HOU_RS02405: hypothetical protein
- USA300HOU_RS03440: membrane protein
- iraE (USA300HOU_RS05290): hypothetical protein [Function unknown]
- msrR (USA300HOU_RS06935): regulatory protein MsrR [Transcription]
- ctpA (USA300HOU_RS07255): serine protease [Cell wall/membrane/envelope biogenesis]
- ba_2302 (USA300HOU_RS07265): hypothetical protein [Function unknown]
- crR (USA300HOU_RS07270): glucose-specific phosphotransferase enzyme IIA component [Carbohydrate transport and metabolism]
- msrB (USA300HOU_RS07275): peptide-methionine (R)-S-oxide reductase [Post-translational modification, protein turnover, and chaperones]
- msrA (USA300HOU_RS07280): peptide-methionine (S)-S-oxide reductase [Post-translational modification, protein turnover, and chaperones]
- USA300HOU_RS08780: DUF4930 domain-containing protein
- USA300HOU_RS15345: hypothetical protein
- USA300HOU_RS09170: serine protease [Post-translational modification, protein turnover, and chaperones]
- prsA (USA300HOU_RS09835): foldase [Post-translational modification, protein turnover, and chaperones]
- mgT (USA300HOU_RS10170): monofunctional glycosyltransferase [Cell wall/membrane/envelope biogenesis]
- vraR (USA300HOU_RS10220): DNA-binding response regulator [Signal transduction mechanisms]
- vraS (USA300HOU_RS10225): two-component sensor histidine kinase [Signal transduction mechanisms]
- yvqF (USA300HOU_RS10230): transporter [Function unknown]
- USA300HOU_RS10235: hypothetical protein
- dinB (USA300HOU_RS10290): DNA polymerase IV [Replication, recombination and repair]
- USA300HOU_RS10295: hypothetical protein [Function unknown]
- rlmD (USA300HOU_RS10300): RNA methyltransferase [Translation, ribosomal structure and biogenesis]
- yvaP (USA300HOU_RS11460): HxlR family transcriptional regulator [Transcription]
- murA (USA300HOU_RS11465): UDP-N-acetylglucosamine 1-carboxyvinyltransferase [Cell wall/membrane/envelope biogenesis]
- brpA (USA300HOU_RS12505): transcriptional regulator [Transcription]
- USA300HOU_RS12570: hypothetical protein
- tcaA (USA300HOU_RS12745): zinc ribbon domain-containing protein [Function unknown]
- glxK (USA300HOU_RS13175): glycerate kinase [Carbohydrate transport and metabolism]
- USA300HOU_RS13180: membrane protein
- USA300HOU_RS13585: MerR family transcriptional regulator [Transcription]
- ywaC (USA300HOU_RS13590): GTP pyrophosphokinase [Function unknown]
- USA300HOU_RS15925
- USA300HOU_RS14210: hypothetical protein
- cysG (USA300HOU_RS14215): precorrin-2 dehydrogenase [Coenzyme transport and metabolism]
- cysJ (USA300HOU_RS14220): sulfite reductase [NADPH] flavoprotein, alpha-component [Inorganic ion transport and metabolism]
- yceA (USA300HOU_RS14595): sulfurtransferase [Function unknown]
- vraD (USA300HOU_RS14650): ABC transporter ATP-binding protein [Defense mechanisms]
- vraE (USA300HOU_RS14655): bacitracin ABC transporter permease [Defense mechanisms]
- USA300HOU_RS14660: membrane protein

iModulon: VraS2-2 iModulon
Regulator: VraS2
Function: Stress Response
Category: regulatory
Overlap with the known regulon: precision 60%, recall 53%
